Gene list: Sotalol
Species: Homo sapiens
Database: Harmonizome dataset CTD Gene-Chemical Interactions
Description: A sulfonamide that is N-phenylmethanesulfonamide in which the phenyl group is sustituted at position 4 by a 1-hydroxy-2-(isopropylamino)ethyl group. It has both beta-adrenoreceptor blocking (Vaughan Williams Class II) and cardiac action potential duration prolongation (Vaughan Williams Class III) antiarrhythmic properties. It is used (usually as the hydrochloride salt) for the management of ventricular and supraventricular arrhythmias. (Chemical Entities of Biological Interest Ontology, CHEBI_63622)
Link: http://ctdbase.org/detail.go?type=chem&acc=D013015
Set type: chemical
Association: gene-chemical associations by manual literature curation
Measurement: association by literature curation

Genes (5):
KCNH2, ADRB2, ADRB1, ABCB1, PLAT
